# Dpi 201-106

Organism: Homo sapiens
Source: DSigDB
Evidence: ChEMBL activity

Targets (1):
- MAPT (microtubule associated protein tau): Potency 28183.8 nM; Potency 22387.2 nM
